# PMC5253685-ncomms14122-s9.xlsx-1 3 Fold up-TargetID

Organism: Homo sapiens
Source: Enrichr library Rummagene signatures
Set type: gene sets mined from supplementary tables of open-access papers
Resource: https://rummagene.com/

Labelled up (928):
ABCB6, ABCC5, ABHD15, ABHD5, ABLIM3, ACBD3, ACSF2, ACTR1B, ADAMTS1, ADCY9, ADD3, ADH5, ADIPOR2, AGA, AGR2, AIDA, AIM2, AKR1A1, ALDH6A1, ALG13, AMD1, ANKRD13A, ANKRD29, ANO10, ANTXR1,
ANTXR2, ANXA1, ANXA4, APLP2, APOE, ARF3, ARFIP1, ARHGEF5, ARHGEF6, ARL2BP, ARL5B, ARMCX2, ARMCX3, ARMCX5, ARMCX5-GPRASP2, ARMCX6, ARPC5, ARRDC2, ARV1, ASAP1, ASAP2, ASB8, ASF1A, ASPH, ATAD1,
ATG10, ATG12, ATMIN, ATOSA, ATP11B, ATP1B3, ATP6V0E1, AXIN2, AZI2, B3GALNT1, B3GALT6, B3GNT5, B3GNT6, B9D1, BBIP1, BCL3, BEX4, BFAR, BIRC2, BIRC3, BIVM, BLTP3A, BLZF1, BNIP3L, BOLA3,
BPNT2, BST2, C1GALT1C1, C1QTNF9, C1QTNF9B, CA12, CA2, CADPS2, CALB1, CALD1, CANX, CAPN2, CAPRIN2, CASP4, CASP5, CASP7, CATSPER1, CBFB, CBR3, CCDC141, CCDC50, CCDC69, CCDC85B, CCDC91, CCNB1IP1,
CCNG1, CCNG2, CCPG1, CD164, CD47, CD68, CD70, CDH11, CDK18, CEACAM1, CEACAM5, CEACAM6, CEACAM7, CEP112, CFB, CHAC1, CHPT1, CHURC1, CHURC1-FNTB, CISD1, CITED4, CLCF1, CLDN1, CLDN11, CLDN8,
CLGN, CLIC4, CLTC, CLTRN, CMAS, CMPK2, CMTR2, CNEP1R1, CNPY4, COG5, COL4A6, COPB1, COPS2, COXFA4, CPA4, CPE, CPZ, CRABP1, CREB1, CREB3L2, CREB5, CREM, CRIP2, CRLF3, CRYZL1,
CSRP2, CST6, CTDSP1, CTHRC1, CTNNB1, CTPS2, CTSC, CTSZ, CUTC, CXCL10, CXCL5, CXCL6, CXXC5, CYB561, CYB5B, CYBRD1, CYP2J2, CYP4B1, DCBLD2, DDX60, DENND10, DENND10P1, DENND4B, DENR, DGKA,
DHRS9, DHX40, DIPK1A, DISP2, DLG5, DMAC2L, DMC1, DNAH7, DNAJB6, DNAJC27, DNM1L, DOCK11, DONSON, DPP4, DPY19L4, DPYD, DRAM1, DROSHA, DSC2, DSC3, DSE, DSEL, DSG2, DSTN, DTL,
DUSP10, DUSP22, DVL3, DYNLT3, DYRK2, EAF1, EARS2, EGFR, EID2B, EIF1AX, EIF1AY, EIF2AK2, EIF2AK3, EIF4E, EIF5A2, ELOVL4, ELOVL5, ELOVL6, EML1, ENDOD1, EPCAM, EPOR, EPSTI1, ERGIC2, ERMP1,
ESCO1, ESM1, ESPL1, ETFRF1, EXT2, F11R, F2RL1, FA2H, FAIM, FAM107A, FAM149B1, FAM156A, FAM156B, FAM162A, FAM177A1, FAM234A, FAM43A, FAM89A, FAM8A1, FAR2, FBLN1, FBXL12, FBXO2, FBXO8, FCGR2A,
FCGRT, FCHO2, FCRLB, FERMT2, FEZ2, FHIP2A, FHL1, FKBP14, FKBP3, FLRT3, FLT3LG, FNDC3A, FNTB, FOXJ3, FOXN3, FOXP1, FTSJ1, FYCO1, G3BP2, GABPB1, GABPB2, GADD45A, GALNT4, GAS6, GBP1,
GBP2, GBP3, GCNT3, GDAP2, GET1, GFPT1, GGPS1, GHR, GJA1, GLCCI1, GLT8D1, GMCL1, GMCL2, GNA13, GOLIM4, GOLM2, GOLPH3L, GOLT1B, GORAB, GPR137C, GPRASP2, GPX2, GRAMD2B, GRPR, GSDME,
GTF3A, GYG1, HACD2, HAS2, HAS3, HCCS, HCFC1R1, HCST, HDGFL3, HEBP2, HIF1A, HIGD1A, HINT3, HK2, HLX, HMGN1, HMOX2, HNRNPU, HPGD, HPRT1, HS6ST2, HSDL1, HSDL2, HSPB1, HTRA1,
IDO1, IER3IP1, IFI27, IFI27L1, IFI27L2, IFI35, IFI44, IFIH1, IFIT1, IFIT1B, IFIT2, IFIT3, IFITM1, IFITM2, IFITM3, IFNB1, IFT20, IFT57, IGDCC4, IGF2BP3, IGFBP6, IL10RB, IL11RA, IL15, IL1RN,
IL27RA, IL33, ILK, IMPA2, ING3, INTS8, IRF6, ISCA1, ISG20, ISG20L2, ITGA1, ITGA6, ITGB1, ITM2B, IVNS1ABP, JARID2, JAZF1, JMJD1C, KANK1, KANSL1, KCNK1, KCNK12, KCTD14, KCTD20, KDELR3,
KIAA1671, KITLG, KLF11, KLF2, KLF4, KLF5, KLF6, KLHDC9, KLHL13, KLHL28, KLHL3, KLHL42, KPNA7, KRCC1, KRT16, KRT17, KRT33A, KTN1, KYAT3, LAMB2, LAMC1, LAMP2, LAMP3, LAMTOR3, LARP6,
LCLAT1, LCN2, LCP1, LDHD, LEMD1, LGALS3, LHFPL6, LIPA, LMO7, LNPEP, LPIN2, LRIG1, LRRC37A, LRRC37A2, LRRC37A3, LRRC37B, LRRC38, LRRFIP2, LSP1, LTB, LY6H, LY96, LYSMD3, MAGED2, MAGT1,
MAL2, MALL, MAP1B, MAP1LC3B, MAP1LC3B2, MAP1S, MAP3K1, MAP3K3, MAP3K8, MAPK9, MARVELD3, MAT2B, MBNL1, MCEE, MCUB, MDK, ME1, MEA1, MED14, MED7, MEIG1, MET, MFF, MFSD11, MGAT2,
MLEC, MMP13, MNDA, MOB1A, MOB4, MOCS1, MOGS, MORF4L1, MORF4L2, MOV10, MPC1, MPZ, MRPL36, MTAP, MTCP1, MTDH, MTMR4, MTMR6, MTPN, MUC13, MX1, MX2, MXD1, MXI1, MYL12A,
MYL12B, MYNN, MYO3B, MYPOP, NAA35, NAB1, NAP1L1, NAP1L3, NAPA, NBN, NDRG3, NDUFA6, NFE2L3, NFIA, NFIB, NIPSNAP2, NMD3, NNT, NOL3, NRBF2, NT5E, NUAK2, NUCB2, NUDCD2, NUDT21,
NUMB, NUP43, NYNRIN, OAS1, OAS2, OAS3, OASL, OPA1, OPN3, OPTN, OSBP2, OSBPL6, OSCAR, OSTC, OTUD6B, P3H4, P4HA1, PABPC1, PABPC3, PAG1, PALLD, PANX2, PAPSS1, PARP14, PARP9,
PC, PCDH20, PCMTD1, PCTP, PCYOX1, PDE8A, PDGFC, PDGFRA, PDGFRL, PDLIM5, PEDS1, PEDS1-UBE2V1, PEG10, PELI1, PGM2, PGM3, PHACTR4, PHEX, PHF11, PI4K2B, PICALM, PIGS, PIP4K2A, PIP4P2, PITPNM1,
PJA2, PKIA, PLA2G7, PLAAT3, PLCL2, PLCXD3, PLEKHB2, PLPP1, PLPP3, PLS3, PLSCR4, PLTP, PMP22, PNKD, PNPT1, POC1B-GALNT4, POFUT4, PON2, POPDC3, POT1, PPARD, PPCS, PPM1A, PPM1B, PPM1M,
PPP2CB, PPP2R5B, PPP6R3, PRDM1, PRKAR1A, PRKCH, PRKCI, PRKRA, PRMT2, PRMT6, PRNP, PRPS2, PRRT3, PSD, PSG1, PSG3, PSG4, PSG6, PSG7, PSG8, PSG9, PSMB8, PSMB9, PTBP3, PTER,
PTGER2, PTK7, PTP4A1, PTP4A2, PTPN4, PTPRK, PTX3, PYHIN1, QKI, RAB15, RAB21, RAB23, RAB31, RAB33B, RAB6A, RAB6C, RAB6D, RAB8B, RAD21, RAF1, RAP1B, RAP1BL, RAP2C, RAPGEF2, RAVER2,
RBBP7, RBCK1, RBM43, RBM45, RBM47, RBMS1, RBPJ, RCAN1, RDH14, RDX, RELN, RFC1, RFFL, RFK, RFX5, RFX7, RGS2, RHBDD1, RHOQ, RIDA, RIGI, RNASE4, RNF135, RNF144A, RNF145,
RNF149, RNF170, RNF213, RNF217, RNF24, RNF32, RO60, ROBO1, RP2, RPL9, RPS23, RPS27L, RPS6KA2, RPS6KB1, RRAGA, RRAS, RRAS2, RSAD1, RSAD2, RUSC1, S1PR3, SACM1L, SAMD9L, SAR1A, SAR1B,
SARAF, SCARA3, SCARA5, SCN1B, SCRN3, SEC11C, SEC24D, SEC31A, SELENOM, SELENON, SELENOT, SEMA3E, SEPHS1, SERINC3, SERP1, SERPINB2, SERPINB7, SERPIND1, SESTD1, SET, SETSIP, SEZ6L2, SFXN1, SGCE, SGK1,
SGPL1, SGPP1, SH3BGRL, SH3D19, SH3YL1, SHC4, SHISA3, SHISA5, SHROOM4, SHTN1, SKIC3, SLC16A3, SLC16A6, SLC22A17, SLC25A13, SLC25A16, SLC25A24, SLC25A51, SLC25A52, SLC26A2, SLC2A10, SLC30A9, SLC31A1, SLC35A1, SLC35B1,
SLC35B3, SLC35F2, SLC35F3, SLC35F5, SLC35G2, SLC37A3, SLC38A1, SLC39A11, SLC39A7, SLC39A8, SLC41A2, SLC50A1, SLC7A2, SLFN11, SLFN13, SLFN5, SLITRK4, SLK, SMARCA5, SMPDL3A, SNAP23, SNX16, SNX19, SNX3, SOX21,
SP110, SPAG9, SPIN4, SPINK13, SPINK6, SPRY2, SPSB1, SPTLC1, SRD5A1, SRP19, SRPK2, SRPX, SSR1, ST6GAL1, ST8SIA4, STAT1, STAT2, STBD1, STC1, STING1, STRADB, STRN, STT3A, SUMO1, SUMO2,
SURF4, SYNGR1, SYPL1, SYT11, SYTL2, TACC1, TAP1, TATDN1, TBC1D7, TBC1D8B, TBL1XR1, TCEAL8, TCEAL9, TCF4, TCFL5, TCP1, TCP11L2, TDP2, TDRD7, TENT5A, TERF1, TFG, TFPI2, TGFBR2, TH,
TIAL1, TIPRL, TLCD4, TLCD5, TM2D3, TM4SF19, TMCO1, TMED10, TMED7, TMED7-TICAM2, TMEM106B, TMEM135, TMEM140, TMEM154, TMEM167A, TMEM17, TMEM200C, TMEM214, TMEM45A, TMEM59, TMEM62, TMEM64, TMEM87B, TMEM92, TMEM97,
TNFSF10, TNFSF15, TOM1L1, TOR1A, TOX4, TP53INP1, TPK1, TPM1, TRAM1L1, TRIM47, TRIM9, TSLIG3A, TSPAN13, TSPAN6, TTPAL, TUBB2B, TUSC3, TXNDC12, TXNDC15, UBE2D2, UBE2E3, UBE2L6, UBE2Q2, UEVLD, UFM1,
UGDH, UGP2, UGT2B10, UGT2B11, UGT2B15, UGT2B17, UGT2B28, UGT2B4, UGT2B7, UQCR10, USP16, USP48, USP8, VAMP4, VAMP7, VGF, VPS26C, VPS36, VPS50, VWA8, WAC, WASHC3, WASHC4, WDFY1, WDR41,
WIPI1, WLS, WSCD1, WTAP, WWP1, XBP1, XK, XRN1, YIPF4, YIPF5, YWHAB, YWHAZ, ZBTB11, ZBTB21, ZBTB4, ZC3H14, ZC3HAV1, ZDHHC14, ZFP36L1, ZMYM3, ZMYM6, ZNF12, ZNF124, ZNF136, ZNF146,
ZNF18, ZNF184, ZNF189, ZNF219, ZNF23, ZNF235, ZNF25, ZNF260, ZNF266, ZNF286A, ZNF286B, ZNF32, ZNF354A, ZNF426, ZNF431, ZNF483, ZNF518B, ZNF557, ZNF558, ZNF561, ZNF562, ZNF654, ZNF667, ZNF670, ZNF7,
ZNF880, ZNFX1, ZSWIM4

Study: PMC5253685
